carotenoid dioxygenase activity
Bos taurus, Gene Ontology annotations

Catalysis of the oxidative cleavage of carotenoids.

Identifier: GO:0010436
Parent terms: is a oxidoreductase activity, acting on single donors with incorporation of molecular oxygen, incorporation of two atoms of oxygen
Aspect: molecular function
Evidence codes: IBA biological aspect of ancestor

Genes annotated directly (2):
- BCO1 (beta-carotene oxygenase 1): enables, IBA
- BCO2 (beta-carotene oxygenase 2): enables, IBA
